Gene set: Triglyceride Storage Disease With Ichthyosis
Species: Homo sapiens
Database: Harmonizome dataset DisGeNET Gene-Disease Associations
Link: https://www.disgenet.org/browser/0/1/0/C0268238
Set type: disease
Association: gene-disease associations curated from genetic association studies
Measurement: genetic association by data aggregation from genome-wide association and other genetic association studies

Genes (40):
- CCND1 (cyclin D1)
- DGAT1 (diacylglycerol O-acyltransferase 1)
- NBL1 (NBL1, DAN family BMP antagonist)
- KDM4A (lysine demethylase 4A)
- DCX (doublecortin)
- CIMAP2 (ciliary microtubule associated protein 2)
- SLC22A5 (solute carrier family 22 member 5)
- PNPLA2 (patatin like domain 2, triacylglycerol lipase)
- LPIN2 (lipin 2)
- CDK4 (cyclin dependent kinase 4)
- ETFB (electron transfer flavoprotein subunit beta)
- TTR (transthyretin)
- APOA1 (apolipoprotein A1)
- ETFDH (electron transfer flavoprotein dehydrogenase)
- ESR1 (estrogen receptor 1)
- PNPLA1 (patatin like domain 1, omega-hydroxyceramide transacylase)
- AADAC (arylacetamide deacetylase)
- PEMT (phosphatidylethanolamine N-methyltransferase)
- PLIN2 (perilipin 2)
- CPT2 (carnitine palmitoyltransferase 2)
- SHOX (SHOX homeobox)
- CD80 (CD80 molecule)
- AGK (acylglycerol kinase)
- MICOS10-NBL1 (MICOS10-NBL1 readthrough)
- IFNG (interferon gamma)
- SERPINA1 (serpin family A member 1)
- PDGFRB (platelet derived growth factor receptor beta)
- CDKN2A (cyclin dependent kinase inhibitor 2A)
- MDM2 (MDM2 proto-oncogene)
- CD86 (CD86 molecule)
- PARN (poly(A)-specific ribonuclease)
- ABHD5 (abhydrolase domain containing 5, lysophosphatidic acid acyltransferase)
- ANO10 (anoctamin 10)
- CD40LG (CD40 ligand)
- S100A7 (S100 calcium binding protein A7)
- PLIN1 (perilipin 1)
- ITGA2B (integrin subunit alpha 2b)
- CIC (capicua transcriptional repressor)
- ETFA (electron transfer flavoprotein subunit alpha)
- AGT (angiotensinogen)
